NEXN (Homo sapiens): relations recorded in curated interaction databases

NEXN interacts with ACTA1 (HPRD) [PMID 9832551]; ACTA2 (IntAct/BioGRID) [PMID 28514442, 33961781]; ACTB (IntAct/BioGRID) [PMID 26496610, 28514442, 33961781, 34079125]; ACTBL2 (IntAct/BioGRID) [PMID 28514442, 33961781]; ACTC1 (BioGRID) [PMID 33961781]; ACTR10 (IntAct/BioGRID) [PMID 28514442, 33961781]; ANK3 (IntAct/BioGRID) [PMID 28514442, 33961781]; ANLN (IntAct/BioGRID) [PMID 26496610, 31586073]; ARHGAP24 (BioGRID) [PMID 36168627]; BCAR1 (IntAct) [PMID 28007913]; C3orf36 (BioGRID) [PMID 33961781]; CALCOCO2 (BioGRID) [PMID 30309841]; CALD1 (BioGRID) [PMID 35271311]; CALM1 (BioGRID) [PMID 15840729]; CALM2 (BioGRID) [PMID 15840729]; CALM3 (BioGRID) [PMID 15840729]; CAPZA2 (IntAct/BioGRID) [PMID 26496610]; CAPZB (BioGRID) [PMID 35271311]; CECR2 (IntAct/BioGRID) [PMID 30021884]; CFTR (IntAct) [PMID 36012204]; CHMP4B (BioGRID) [PMID 31586073]; CIT (BioGRID) [PMID 31586073]; CPVL (IntAct/BioGRID) [PMID 28514442, 33961781]; CRYGD (BioGRID) [PMID 33961781]; CTBP1 (IntAct) [PMID 31041561].
NEXN interacts with CTTN (BioGRID) [PMID 35271311]; CUL1 (IntAct/BioGRID) [PMID 21145461]; CUL7 (BioGRID) [PMID 31343991]; DAPK1 (IntAct/BioGRID) [PMID 32707033]; DBN1 (IntAct/BioGRID) [PMID 26496610]; DISC1 (IntAct/BioGRID) [PMID 29961565]; ECT2 (BioGRID) [PMID 31586073]; EMB (BioGRID) [PMID 33961781]; EMCN (BioGRID) [PMID 33961781]; FAM107A (BioGRID) [PMID 28604741]; FBXO34 (IntAct/BioGRID) [PMID 28514442]; FBXO46 (IntAct/BioGRID) [PMID 28514442]; FLNA (IntAct/BioGRID) [PMID 26496610]; FXR2 (IntAct/BioGRID) [PMID 32296183]; G3BP1 (BioGRID) [PMID 26777405]; GADD45GIP1 (IntAct/BioGRID) [PMID 30021884]; GRB2 (IntAct) [PMID 12577067]; GSN (IntAct/BioGRID) [PMID 28514442, 33961781]; HDAC6 (BioGRID) [PMID 35676659]; HMGB1 (IntAct/BioGRID) [PMID 29721183]; HMGB2 (IntAct/BioGRID) [PMID 29721183]; HSPA1A (BioGRID) [PMID 32687490]; HSPA1B (BioGRID) [PMID 32687490]; HSPA7 (BioGRID) [PMID 32687490]; HSPA8 (BioGRID) [PMID 32687490].
NEXN interacts with HSPB1 (IntAct/BioGRID) [PMID 25277244]; IQGAP1 (IntAct/BioGRID) [PMID 26496610]; KIF14 (BioGRID) [PMID 31586073]; LGR4 (BioGRID) [PMID 24639526]; LIMA1 (IntAct/BioGRID) [PMID 26496610, 28514442]; MAB21L2 (IntAct/BioGRID) [PMID 30833792]; MAPRE1 (IntAct/BioGRID) [PMID 26496610]; MTMR10 (BioGRID) [PMID 33961781]; MYC (BioGRID) [PMID 29467282, 35013218]; MYH9 (IntAct/BioGRID) [PMID 26496610]; MYO18A (IntAct/BioGRID) [PMID 26496610]; MYO19 (IntAct/BioGRID) [PMID 26496610]; MYO1B (IntAct/BioGRID) [PMID 28514442, 33961781]; MYO1C (IntAct/BioGRID) [PMID 26496610]; MYO1D (IntAct/BioGRID) [PMID 28514442]; MYO5C (IntAct/BioGRID) [PMID 26496610]; NELL1 (IntAct) [PMID 21723284]; NUDCD2 (BioGRID) [PMID 32665550]; NXT1 (BioGRID) [PMID 33961781]; OCRL (IntAct) [PMID 25107275]; OTUB2 (BioGRID) [PMID 33961781]; PAN2 (BioGRID) [PMID 23398456]; PCNA (IntAct) [PMID 26030842]; PINK1 (BioGRID) [PMID 31300519]; PLK4 (BioGRID) [PMID 27872092].
NEXN interacts with PPP1CB (IntAct/BioGRID) [PMID 26496610]; PPP1R9A (IntAct/BioGRID) [PMID 28514442, 33961781]; RPL23 (BioGRID) [PMID 33961781]; RPS27A (BioGRID) [PMID 33961781]; SIRPA (BioGRID) [PMID 19299420]; SLC39A3 (BioGRID) [PMID 33961781]; SYNPO (IntAct/BioGRID) [PMID 26496610]; TES (BioGRID) [PMID 28378594]; TEX56P (BioGRID) [PMID 33961781]; TMOD1 (BioGRID) [PMID 34079125]; TRIM15 (BioGRID) [PMID 25450970]; TRIM37 (BioGRID) [PMID 33194618]; TXN (IntAct) [PMID 34237247]; UBA52 (BioGRID) [PMID 33961781]; UBB (BioGRID) [PMID 33961781]; UBC (BioGRID) [PMID 33961781]; VIRMA (BioGRID) [PMID 29507755]; VMP1 (IntAct/BioGRID) [PMID 30833792]; WDR77 (BioGRID) [PMID 28977470]; ZBTB18 (IntAct) [PMID 35800763]; ZNF250 (IntAct/BioGRID) [PMID 32296183]; ZNF585A (BioGRID) [PMID 26496610]; ZSCAN22 (IntAct/BioGRID) [PMID 32296183].